Masoprocol
Homo sapiens, DSigDB

Evidence: approved drug, PubChem bioassay activity

Targets (26):
- CYP2C9 (cytochrome P450 family 2 subfamily C member 9): Potency 1.5849 uM; Potency 12.5893 uM
- AR (androgen receptor): Ratio Potency (uM) 27.8822 uM
- POLI (DNA polymerase iota): Potency 1.7783 uM
- CYP2D6 (cytochrome P450 family 2 subfamily D member 6 (gene/pseudogene)): Potency 25.1189 uM
- MPHOSPH8 (M-phase phosphoprotein 8): Potency 23.7781 uM; Potency 25.1189 uM
- GLS (glutaminase): Potency 0.631 uM
- TDP1 (tyrosyl-DNA phosphodiesterase 1): Potency 5.0119 uM; Potency 15.8489 uM
- CBX1 (chromobox 1): Potency 31.6228 uM
- RGS4 (regulator of G protein signaling 4): Potency 15.003 uM
- NFKB1 (nuclear factor kappa B subunit 1): Potency 7.9433 uM
- POLK (DNA polymerase kappa): Potency 1.6834 uM; Potency 22.3872 uM
- GLA (galactosidase alpha): Potency 11.2202 uM
- THPO (thrombopoietin): Potency 5.0119 uM
- CYP2C19 (cytochrome P450 family 2 subfamily C member 19): Potency 6.3096 uM
- ATXN2 (ataxin 2): Potency 22.3872 uM
- POLB (DNA polymerase beta): Potency 0.7943 uM
- ALOX15 (arachidonate 15-lipoxygenase): Potency 0.631 uM; Potency 1.2589 uM
- TP53 (tumor protein p53): Potency 19.9526 uM
- POLH (DNA polymerase eta): Potency 3.1623 uM
- CYP1A2 (cytochrome P450 family 1 subfamily A member 2)
- FEN1 (flap structure-specific endonuclease 1): Potency 0.7519 uM
- ALDH1A1 (aldehyde dehydrogenase 1 family member A1): Potency 0.1585 uM; Potency 2.2387 uM
- HPGD (15-hydroxyprostaglandin dehydrogenase): Potency 3.1623 uM
- VDR (vitamin D receptor): Potency 35.4813 uM
- ALOX15B (arachidonate 15-lipoxygenase type B): Potency 1.2589 uM; Potency 3.1623 uM
- HSP90AA1 (heat shock protein 90 alpha family class A member 1)
